Gene list: b cell receptor signaling pathway
Species: Homo sapiens
Database: Harmonizome dataset GO Biological Process Annotations
Description: A series of molecular signals initiated by the cross-linking of an antigen receptor on a B cell. (Gene Ontology, GO_0050853)
Link: http://amigo.geneontology.org/amigo/term/GO:0050853
Set type: biological process
Association: gene-biological process associations from curated gene annotations
Measurement: association by literature curation

Genes (35):
ABL1, BAX, BCAR1, BCL2, BLK, BMX, BTK, CD19, CD38, CD79A, CD79B, CTLA4, ITK, KLHL6, LAT2, LCK, LIME1, LYN, MAPK1, MEF2C, MNDA, NCKAP1L, NFAM1, NFATC2, PIK3CD,
PLCG2, PLEKHA1, PRKCB, PTPN6, PTPRC, RFTN1, SYK, TEC, TXK, VAV3
